# Plasmacytoid Dendritic Cell in Diabetes Mellitus Type 1

Organism: Homo sapiens
Source: Enrichr library Elsevier Pathway Collection
Set type: genes taking part in a curated pathway
Resource: http://www.transgene.ru/disease-pathways/

Genes (37):
IKBKG, NLRP3, IRF1, IRAK4, IRF7, IFNB1, MYD88, CD40, TLR3, TICAM1, PYCARD, TBK1, STAT1, IRF3, TIRAP, IKBKB, IL18, TNFSF4, TRAF6, TLR9, IDO1, TNF, CTSB, IL1B, CASP1,
TLR7, TLR2, IL33, NFKBIA, TLR4, IKBKE, TXNIP, IFNA1, IRAK1, JAK3, MAP3K7, CD274
